Organism: Rattus norvegicus
Source: Rat Genome Database disease ontology annotations
Evidence codes: ISO sequence orthology

Genes annotated directly (1):
- Mcm2 (minichromosome maintenance complex component 2): ISO from OMIM; ISO from ClinVar PMID:25741868

Disease: autosomal dominant nonsyndromic deafness 70
An autosomal dominant nonsyndromic deafness that has material basis in mutation in the MCM2 gene on chromosome 3q21.
Identifier: DOID:0110592
Synonyms: autosomal dominant deafness 70; AUTOSOMAL DOMINANT NONSYNDROMIC HEARING LOSS 70; DEAFNESS, AUTOSOMAL DOMINANT 70; DFNA70; MCM2-related condition
Parent terms: is a autosomal dominant nonsyndromic deafness
